microRNA set: NUB1
Species: Homo sapiens
Database: miEAA, NPInter mature

microRNAs (38):
hsa-miR-1179, hsa-miR-1207-3p, hsa-miR-1208, hsa-miR-1260a, hsa-miR-1260b, hsa-miR-1285-3p, hsa-miR-130b-3p, hsa-miR-188-3p, hsa-miR-194-5p, hsa-miR-20a-3p, hsa-miR-21-3p, hsa-miR-2110, hsa-miR-217-5p, hsa-miR-26a-1-3p, hsa-miR-26a-2-3p, hsa-miR-3074-3p, hsa-miR-3138, hsa-miR-3148, hsa-miR-3153, hsa-miR-326, hsa-miR-330-3p, hsa-miR-363-3p, hsa-miR-4284, hsa-miR-4310, hsa-miR-4314,
hsa-miR-448, hsa-miR-485-3p, hsa-miR-541-3p, hsa-miR-544a, hsa-miR-548s, hsa-miR-590-3p, hsa-miR-593-3p, hsa-miR-612, hsa-miR-629-3p, hsa-miR-634, hsa-miR-802, hsa-miR-9-3p, hsa-miR-934
